Organism: Homo sapiens
Source: Harmonizome dataset Allen Brain Atlas Adult Human Brain Tissue Gene Expression Profiles
Set type: tissue
Association: gene-tissue associations by differential expression of gene across tissues
Measurement: gene expression by microarray

High expression (215):
HSF2BP, CXCL1, PRPH2, GNMT, ST6GALNAC6, C12orf42, IQCE, LINC00937, CCN2, AGAP1, C2orf69, ALDH1A2, CD244, CNTN5, IQCF3, AOX1, NTSR1, PARVB, TYW5, POLE4, TRPC6, GRB14, PTTG3P, CHRNA1, UCHL3,
TMSB4X, LOC644563, LYRM1, PTHLH, CLSPN, IFT25, CHST9, CPLX3, CHMP4A, CNTNAP3P2, BARD1, TGFBI, SAT1, VAV1, NEURL1B, SH3GL3, ALDH2, EXD1, CRCP, LOH12CR2, LOC644172, VTI1B, PPP2CB, TMEM244, LOC653513,
HS3ST4, PTRHD1, BCR, ACADL, PTTG2, MYLIP, RAPGEF4, RS1, CELF3, PPP2R5C, SEMA4A, FILIP1, DZIP1, PTTG1, CMTM1, ADIRF, NSMF, DNPEP, GTF3C6, GPNMB, OXCT1, KCNE3, ADGRV1, CNTNAP3, TGFB3,
SGSM2, PHACTR3, YPEL1, MYRIP, DCTN6, SMC6, TRIM41, DLG2, WNT16, RIDA, TKFC, CCN4, HTR1A, B4GALNT4, PSORS1C1, KIAA1191, RPL31, PARP11, GMFB, SPC25, DOK5, HDGFL3, RSPH10B, KLF5, VSIG4,
S100Z, ANKDD1A, ADGRG2, KRT14, ERLEC1P1, LIPH, PTP4A2, POLR3H, C6orf89, BORCS7, S100A9, DEPDC4, TBC1D14, CHLSN, TTC3, SAP18, ZC3H15, ACBD7, WNT10B, NDUFAF8, TBC1D5, FAM95C, MICOS10, GPT2, GAR1,
TIMM10, IDS, RAB27B, TBC1D13, SUPT3H, SLC16A2, KRT17, RAD50, ADD3, MPHOSPH6, DYDC2, YAF2, ASS1, CEP83, RAC1, PRKD2, ZBED11, C1orf50, CDKL3, KLF15, BIRC3, ETF1, IGSF22, C22orf39, SLC25A18,
HMGB3P6, VRK1, TSR2, ATP2C2, ALOX12P2, S100A8, EMX2OS, DPCD, RPL31P11, RNF32, DOK6, SELENOW, KCNJ1, DEFA3, EAF2, C11orf97, DCTD, SH3RF1, PTPRA, FLJ44635, LOC100131482, BMP8A, MIR9-2HG, ELFN2, SHC3,
ENO1, MAP2, FTCDNL1, FAM107A, GUK1, IZUMO4, UFC1, PID1, PDYN, CCDC171, LYVE1, BPHL, SNRPB2, NKAIN2, OAF, RPP30, STMN3, KCNMB4, CLDN4, AZIN1, EFHC2, ADCY6, RBSN, ARL3, ATP5F1E,
MYO16, PTK2, RPSAP52, SORCS3, AKTIP, NOL4L, ADHFE1, HDAC5, CXADR, LSM3, TTC29, PSMD4, LINC00239, PCDH11Y, LOXL3

Low expression (427):
ONECUT2, ALG3, GGT1, DPM3, ITPRIPL1, CCDC185, CXCR3, IFNLR1, TYW3, SBK2, IGFALS, ALS2CL, KIR3DL1, ZBTB12, TONSL, KRTAP12-3, CDA, CPN1, PARP10, DOK3, PPP1R10, POM121C, PDE6H, TRABD, CUL5,
LSR, UFSP1, ZC3H8, FAM110D, MXRA7, OXLD1, RARA, ZNF787, LRRC26, SMCO3, LEPROTL1, LAG3, GML, PTGER1, ZNHIT2, KLF1, NKX2-6, NCKAP5L, N4BP1, LCE1F, TLX2, GDF5, RNLS, CCDC78, TMPRSS15,
TREX1, PRLH, ELMO3, CD70, CDR1, ARK2N, FKBP4, PFN1, TRIM65, TMEM72, GALP, PRM3, SIX5, CYP2A13, MTRR, NFIL3, MYCBPAP, ZNF264, KRTAP20-1, LCN8, TRIM42, OXT, PARS2, COL6A1, PHETA1,
ENTPD2, LTB, AMDHD1, PRR22, NRG1, ASIC3, KRTAP12-4, TOM1, CIBAR2, GP9, OR4F21, ASMTL-AS1, BRF1, SCT, OBP2B, SLC5A10, SGCA, CCR10, GALR3, LMOD2, GH1, MC1R, MSL2, KRTAP6-3, GZMB,
TMEM174, PVRIG, ZMIZ1, ZDHHC8, ANKRD53, NXNL1, IVL, ANO7, LOC100129434, GRWD1, ASCL5, SCGB2B2, CTSLP6, OR6C65, TMEM255B, ZNF268, WFDC8, GATA2, AFAP1L1, FLJ23867, P2RX2, KCNH6, TRMT10A, SYT2, NBR2,
DPT, YIPF2, SPRY3, CSAG3, GFRA4, DUOXA1, KLHL11, AMH, NFAM1, DKKL1, DPRX, TEX44, LPIN3, TM9SF4, GDF2, SEBOX, RSPH6A, PLEKHG6, PNPLA2, FCMR, CHST13, XPNPEP2, C16orf54, NDUFS7, OR52W1,
HCRT, FITM2, POLM, CTU1, HOXA3, BCAM, SDC1, P3H1, OR4N3P, IZUMO1R, SNAI1, RPP25L, PRDM7, KDELR1, SLAMF9, GGTLC2, CD320, GALNT5, NR0B2, LOC100130700, MYL11, ZSWIM8, LRRC45, ISM2, FGF8,
FLJ36848, HS3ST3B1, FAM222B, RTL3, LOC730101, RIPOR3, TRIM13, VGLL2, UPK3B, GGT6, ZNF775, LOC401480, NOC4L, NPC1L1, RXFP3, H4C16, SCGB3A1, SV2C, ASB13, CCR9, NAIF1, HMX2, SP6, GAS8-AS1, TBC1D10B,
MBD3L3, POU2F3, XRCC3, FMO1, KRT9, TPBG, HGC6.3, SUZ12, UCP3, OR4F3, PDE6G, ZAR1, OR4C15, XYLT2, TAS2R31, MIB2, MAGEA5P, STPG1, LCE2A, MUC5AC, ABHD11, SOX18, CIMAP1C, TCF23, GALE,
SEC14L4, GPR32, SLC49A3, CDSN, MOGAT3, PAX7, RNF151, SLC5A6, FOXD3, SHANK2-AS3, INSL3, PAIP1, SMCR5, STRA6, TTC12, RNF207, ZNF879, NRN1L, FFAR1, ZNF324, C1QTNF8, SLC39A8, RBPMS2, TMEM151B, SPRR2C,
LCN9, KCNK7, ZC3H12D, SLC35B4, PITX3, CHN2, AOC1, CBARP, SLC16A3, IGLL1, ENO4, MYBL2, TP53TG3, MMP11, ASB16-AS1, PI3, FAM180A, EPN3, PAPPA, TUT1, OSBPL7, PRSS8, INTS15, BMF, TULP2,
GUCA2A, SPEM2, MIER3, C11orf16, USHBP1, ANKLE1, MIER2, ADAMTS2, STARD4, KRTAP6-2, NYX, PPY2P, FCER2, GLIS2, LHX1, MRPS26, SLC5A4, CCDC69, MAPK7, FIMP1, B3GNT3, OR6C74, EIF3B, WDTC1, MAFA,
SSX5, SERHL2, KRTAP20-2, PABPC4L, ALG12, ZG16B, MAP2K7, KCNJ15, NPPB, ARHGEF5, SPMAP2, RTL4, LCE3A, TTTY13, CYP2F1, LOC441455, GRIN2D, EPB41, PAX5, VCF1, PITX2, DUX4L3, PLCD4, SIAE, SLURP1,
TTC24, SPATA31G1, APCS, DCDC2B, GPR157, COX8C, S100A6, KRT39, PLSCR3, INTS8, TAS2R46, KLK2, ORMDL3, ARTN, AURKB, KIAA0087, BICRA, C10orf53, LOC440570, MARVELD2, DEXI, LY6S-AS1, ALPP, SLC27A3, PRRG2,
HELZ, LOC727916, WT1-AS, PRSS27, AIFM2, SH2D6, OR5C1, MAP2K3, ZC3H10, FBXL9P, DEFB1, STC2, REEP6, MROH6, GNG13, VKORC1, UBE4A, LINC01144, SOD3, GSTT1, JARID2, SPANXN5, PTH2, PLA2G2D, MMP25,
TMEM14C, TRGV5, FOXE3, CLDN3, TLR9, CDH16, ZNF230, SMTNL2, ZNF16, CCDC166, TM6SF2, ZNF805, ITGA11, ZIC3, TAS2R30, LOC283588, LIN9, ZSCAN22, PRB3, LINC00482, ORM2, GJD4, MUL1, POLR1G, SIX6,
IFNL2, LOC729887, HYAL1, GPHB5, PRSS50, GPR85, NDUFB2-AS1, ZNF581, PAX1, CLEC11A, TMEM191B, TSPAN10, SMIM12, TYSND1, RFX7, LITATS1, CBX8, LIN37, SPATA25, FBXL14, SLC35G5, ATG4A, PRSS45P, CRYBA2, JAGN1,
ZNF446, LOC100129917

Set: parahippocampal gyrus, left, lateral bank of gyrus
